GO term: regulation of mitochondrial transcription
Species: Drosophila melanogaster
Database: Gene Ontology annotations
Description: Any process that modulates the frequency, rate or extent of transcription occurring in the mitochondrion.
Identifier: GO:1903108
Synonyms: regulation of transcription from mitochondrial promoter
Parent terms: is a regulation of DNA-templated transcription; is a regulation of mitochondrial gene expression
Regulates: regulates mitochondrial transcription
Child terms with annotated genes: negative regulation of mitochondrial transcription (1)
Aspect: biological process
Evidence codes: IBA biological aspect of ancestor; IDA direct assay; ISS sequence or structural similarity

Genes annotated directly (4):
- mTerf3 (mitochondrial transcription termination factor 3): involved in, IBA
- CrebA (Cyclic-AMP response element binding protein A): involved in, IDA PMID:37144466
- Jig (Jig): involved in, IDA PMID:37144466
- CG4884 (uncharacterized protein): involved in, ISS; IBA
